Organism: Mus musculus
Source: Mouse Genome Informatics, Mammalian Phenotype annotations of single-gene genotypes

Genes whose perturbation gives this phenotype (2):
- Rad51d (RAD51 paralog D): Rad51d<tm1Jcs>/Rad51d<tm1Jcs> PMID:10705376
- Alkbh7 (alkB homolog 7): Alkbh7<tm1.1Klng>/Alkbh7<tm1.1Klng> PMID:28726787

Phenotype: decreased cellular sensitivity to methylmethanesulfonate induced cell death
reduced incidence of cell death following exposure to methylmethanesulfonate
Identifier: MP:0008405
Synonyms: decreased cellular sensitivity to MMS; decreased cellular susceptibility to methylmethanesulfonate; decreased cellular susceptibility to MMS; increased cellular resistance to methylmethanesulfonate; increased cellular resistance to MMS; reduced cellular sensitivity to methylmethanesulfonate
Parent terms: is a decreased cellular sensitivity to alkylating agent induced cell death
